SPZ1 (spermatogenic leucine zipper 1)
Homo sapiens, ChEA3 tissue library, brain

Content: genes co-expressed with the factor in samples of this tissue

Co-expressed genes (300):
OR8K4P RP11-498E11.2 RNASE7 MAN1A2P1 LRRC72 DSC1 RP11-578F21.6 C1QTNF7 RP11-40A7.2 CTD-2347I17.1 RP11-166O4.4 CTC-503J8.2 RP11-144O23.8 PROK2 RP11-472F14.4 CALR3 RP11-411B10.4 RP11-453E17.4 RP11-432F4.2 CPSF4L BNIP3P9 BTD RP11-134E15.1 RGPD2 POTEM
PABPC1P3 MMP12 RP11-1109M24.7 OR5F1 OR4C16 SURF6P1 NKAPL SLC30A7 RBMY2OP RP11-510D21.2 OR10J4 USP9YP9 OR4S1 RPL31P9 RP5-905H7.6 RP11-18O11.2 RP11-782K4.1 CHCHD2P1 MRPS18BP1 MAS1LP2 STSP1 RFC5P1 RPL12P46 IGHVII-74-1 IGLV10-67
OR10R2 KRTAP25-1 CTD-3093B17.2 OR5M5P RP11-26F2.2 UGT2A3P7 OR4U1P OR4K15 RP11-696N14.3 RP11-241N4.2 HMGN1P6 OR4R2P GEMIN2P1 RP11-715F10.6 OR10J7P USP9YP12 DEFB107B TRAJ41 OR10T2 TRIM60P3Y RP11-769N21.2 DEFB107A HMGN1P32 RP4-552O12.1 OR5W1P
RBMY2EP OR5H14 RP11-463J7.3 OR4B2P AC063976.2 OR5AP1P EIF4EBP2P1 KRTAP13-3 RP11-80F22.16 OR11K2P RP11-379J13.1 USP9YP30 OR4A19P RP11-344A7.1 RP11-175M2.1 LA16C-60G3.5 OR4A40P DEFT1P OR8L1P AC012075.1 RP11-455J15.1 DEFB105B SLC20A1P3 OR7A11P OR10P1
IGHV3OR16-16 RP11-618I10.4 TOMM22P3 RP11-656A10.1 CDY15P CH17-223I5.1 OR5W2 PYHIN5P RP11-81B23.1 MTND2P22 TRAV7 AC006133.7 HLA-DQB3 RP11-289E15.1 FABP5P13 RP11-10A14.8 MTND6P20 IGKV2D-19 RP13-644M16.3 CHEK2P3 OR8J3 TRIM60P10Y USP9YP11 RP11-69L16.3 HPRT1P1
LL22NC03-23C6.12 OR4K4P AC006022.4 MTCYBP9 CTA-21C21.1 IGHV3OR16-15 RP11-713H12.2 UBQLN1P1 RP11-108F14.1 RP3-358H7.1 RP11-133L14.2 RP11-361A23.1 CTD-2351A8.1 OR5T3 OR4A2P AC092601.1 RP11-75N20.2 ELOCP30 USP9YP8 SLC9B1P1 RP11-73B2.3 RP11-536C10.2 RP3-378P9.1 RP11-432M8.7 OR4A3P
RP1-197J16.2 MTND6P1 SLC20A1P2 RP11-712C7.2 RP11-192B18.1 CXorf66 GSTA12P AC008984.7 RP11-19P22.3 RP11-269M20.2 GU182351.6 RBMY2CP RBMY2DP OR5H1 RP11-468N14.1 FAM166AP2 RP11-419N10.6 RP11-344G13.2 RP11-278L15.4 MTCYBP20 RP11-678B3.1 RPL23AP54 AC009969.1 KRT19P6 OR4A21P
USP9YP15 TRAPPC2P8 TRAPPC2P5 UBE2V1P12 GS1-466O4.2 OR5J7P OR4A17P AL591704.9 RBMY2AP RP11-21G20.4 OR9G1 RP11-552J9.11 TRAPPC2P9 OR51H2P RP11-609L23.3 BPY2 BPY2B BPY2C IGLV3-26 RP4-775C13.3 RP1-276J11.3 OR51A2 IGLVIV-66-1 S100A7P3 OR6S1
PUDPP3 ELOCP4 KLF3P2 RP11-280K24.6 CTD-2054H24.1 OR1M4P AF196972.10 TAF9P1 TAF9P2 RP11-616M22.10 RP11-432M8.15 RP11-89A16.1 RP11-384D10.1 OR5M7P AC010086.5 RP11-745K9.2 OR7K1P RP11-148O7.2 OR6K2 USP9YP17 RP11-499P1.1 LCE3E ELOCP24 MTATP6P30 RP11-541G7.4
FRG2HP RP11-170L3.7 RP11-647P12.2 CTC-360J11.7 RBMY2UP RP1-20N18.4 RPS28P1 RAB11AP2 CH17-223I5.10 IGKV2-38 RP11-575N15.1 RP11-812E19.5 PLCE1P1 RP1-207H1.2 IGKV3D-34 ELOCP10 ELOCP34 RP11-529A4.10 AE000659.41 DEFB128 IGLVI-68 AC090955.5 AC010141.6 MTND2P25 RP11-118E9.1
IGHVII-15-1 BTG4P1 RP11-710N8.3 MPTX1 B4GALNT2P1 IGKV1D-32 IGLC4 RP11-313I2.6 AC009518.3 RP11-529O20.2 RPS27AP14 IGHVIII-47-1 OR11H5P LRRC34P2 USP9YP6 CTD-3073N11.7 CCDC34P1 RP1-232L22__A.1 PPP1R26P5 PIGQP1 MTND1P31 RPS28P8 LL22NC03-24A12.8 IGKV1OR2-11 IGKV1OR2-9
RP11-79J24.1 RP4-663N10.3 MTCYBP6 RP11-89C3.2 CDY8P ELOCP5 AC003958.6 RP11-196I18.2 CH17-60O17.6 IGLVI-20 PNPLA4P1 AP000403.3 RP4-576H24.5 MTCYBP8 SLC25A15P1 UBE2V1P4 RP11-468N14.4 RP11-404F10.5 CH17-60O17.4 OR4R3P IGKV3-25 RP11-432L12.1 RP11-323K10.1 SEPTIN14P1 RP4-593A12.1
